intrinsic apoptotic signaling pathway in response to oxidative stress (GO:0008631)
Mus musculus, miEAA, GO Annotations indirect mature

microRNAs (66):
mmu-miR-3082-5p mmu-miR-15a-5p mmu-miR-713 mmu-miR-495-3p mmu-miR-1904 mmu-miR-30d-5p mmu-miR-669j mmu-miR-129-1-3p mmu-miR-3085-3p mmu-miR-669f-3p mmu-miR-34a-5p mmu-miR-681 mmu-miR-181a-5p mmu-miR-17-5p mmu-miR-136-5p mmu-miR-21a-5p mmu-miR-1896 mmu-miR-301b-3p mmu-miR-3110-5p mmu-miR-132-3p mmu-miR-129-2-3p mmu-miR-30c-5p mmu-miR-425-5p mmu-miR-16-5p mmu-miR-874-3p
mmu-miR-429-3p mmu-miR-3064-5p mmu-miR-28a-5p mmu-miR-1198-5p mmu-miR-210-3p mmu-miR-759 mmu-miR-3098-3p mmu-miR-3105-3p mmu-miR-466d-5p mmu-miR-5125 mmu-miR-503-5p mmu-miR-204-5p mmu-miR-195a-5p mmu-miR-30b-5p mmu-miR-668-3p mmu-miR-3089-5p mmu-miR-466p-5p mmu-miR-466a-5p mmu-miR-340-5p mmu-miR-466k mmu-miR-1187 mmu-miR-30a-5p mmu-miR-9-5p mmu-miR-3065-5p mmu-miR-1195
mmu-miR-375-3p mmu-miR-124-3p mmu-miR-1192 mmu-miR-24-3p mmu-miR-466l-5p mmu-miR-449a-5p mmu-miR-448-3p mmu-miR-324-3p mmu-miR-7b-5p mmu-miR-497a-5p mmu-miR-30e-5p mmu-miR-466i-5p mmu-miR-3099-3p mmu-miR-384-5p mmu-miR-669i mmu-miR-466e-5p
